lamina anlage glial cell
Drosophila melanogaster, FlyBase phenotype annotations (phenotypic class, or the anatomical structure affected)

Any glial cell (FBbt:00005144) that is part of some lamina anlage (FBbt:00001939).

Identifier: FBbt:00005720
Parent terms: is a CNS glial cell; is a embryonic/larval lateral glial cell; part of lamina anlage

Genes whose perturbation gives this phenotype (8):
- ey (eyeless): ey<1> PMID:11804568
- so (sine oculis): so<5> PMID:11804568; so<1> PMID:16176948; so<1> PMID:11804568
- bif (bifocal): bif<unspecified> PMID:12467587
- egh (egghead): egh<7> PMID:16182276
- gish (gilgamesh): gish<1> (ectopic) PMID:11804568; gish<1> (ectopic, somatic clone) PMID:11804568
- CSN5 (COP9 signalosome subunit 5): CSN5<quo-1> PMID:11779478; CSN5<quo-1> (somatic clone) PMID:11779478
- hh (hedgehog): hh<ts2> (ectopic) PMID:11804568
- Smox (Smad on X): Smox<MB388> PMID:18171686
